Organism: Homo sapiens
Source: Enrichr library Jensen DISEASES
Set type: genes associated with a disease
Resource: http://diseases.jensenlab.org/

Genes (37):
- NDUFAF2 (NADH:ubiquinone oxidoreductase complex assembly factor 2)
- NDUFA2 (NADH:ubiquinone oxidoreductase subunit A2)
- PDHB (pyruvate dehydrogenase E1 subunit beta)
- FOXRED1 (FAD dependent oxidoreductase domain containing 1)
- MT-ND4 (mitochondrially encoded NADH dehydrogenase 4)
- MT-ND5 (mitochondrially encoded NADH dehydrogenase 5)
- MT-ND1 (mitochondrially encoded NADH dehydrogenase 1)
- NDUFA1 (NADH:ubiquinone oxidoreductase subunit A1)
- MT-ND2 (mitochondrially encoded NADH dehydrogenase 2)
- SCO2 (synthesis of cytochrome C oxidase 2)
- POLG (DNA polymerase gamma, catalytic subunit)
- NARS2 (asparaginyl-tRNA synthetase 2, mitochondrial)
- NDUFS4 (NADH:ubiquinone oxidoreductase subunit S4)
- COXFA4 (cytochrome c oxidase associated subunit FA4)
- MTFMT (mitochondrial methionyl-tRNA formyltransferase)
- TACO1 (translational activator of cytochrome c oxidase I)
- NDUFS2 (NADH:ubiquinone oxidoreductase core subunit S2)
- NDUFS3 (NADH:ubiquinone oxidoreductase core subunit S3)
- NDUFA11 (NADH:ubiquinone oxidoreductase subunit A11)
- LRPPRC (leucine rich pentatricopeptide repeat containing)
- SDHA (succinate dehydrogenase complex flavoprotein subunit A)
- NDUFS8 (NADH:ubiquinone oxidoreductase core subunit S8)
- NDUFA10 (NADH:ubiquinone oxidoreductase subunit A10)
- SURF1 (SURF1 cytochrome c oxidase assembly factor)
- NDUFS1 (NADH:ubiquinone oxidoreductase core subunit S1)
- MT-ATP6 (mitochondrially encoded ATP synthase 6)
- NDUFAF6 (NADH:ubiquinone oxidoreductase complex assembly factor 6)
- PDHA1 (pyruvate dehydrogenase E1 subunit alpha 1)
- COX10 (cytochrome c oxidase assembly factor heme A:farnesyltransferase COX10)
- NDUFS7 (NADH:ubiquinone oxidoreductase core subunit S7)
- NDUFV1 (NADH:ubiquinone oxidoreductase core subunit V1)
- COX15 (cytochrome c oxidase assembly factor COX15)
- MT-ND3 (mitochondrially encoded NADH dehydrogenase 3)
- MT-ND6 (mitochondrially encoded NADH dehydrogenase 6)
- NDUFA12 (NADH:ubiquinone oxidoreductase subunit A12)
- PDSS2 (decaprenyl diphosphate synthase subunit 2)
- NDUFAF5 (NADH:ubiquinone oxidoreductase complex assembly factor 5)

Set: Leigh disease
